negative regulation of termination of DNA-templated transcription
Saccharomyces cerevisiae S288C, Gene Ontology annotations

Any process that decreases the rate, frequency or extent of DNA-dependent transcription termination, the process in which transcription is completed; the formation of phosphodiester bonds ceases, the RNA-DNA hybrid dissociates, and RNA polymerase releases the DNA.

Identifier: GO:0060567
Synonyms: negative regulation of DNA-dependent transcription, termination; negative regulation of DNA-templated transcription, termination; negative regulation of termination of DNA-dependent transcription; negative regulation of transcription termination, DNA-dependent
Parent terms: is a regulation of termination of DNA-templated transcription; is a negative regulation of protein-containing complex disassembly; is a negative regulation of DNA-templated transcription
Regulates: negatively regulates DNA-templated transcription termination
Child terms with annotated genes: transcription antitermination (3); negative regulation of termination of RNA polymerase II transcription (1)
Aspect: biological process
Evidence codes: IMP mutant phenotype

Genes annotated directly (1):
- HMT1 (protein-arginine omega-N methyltransferase HMT1): involved in, IMP PMID:20053728

Further genes annotated to more specific terms (4):
DST1 NPL3 SPT6 SSU72
